Set: GOBP_CONNECTIVE_TISSUE_REPLACEMENT
Species: Homo sapiens
Database: MSigDB 2026.2.Hs, GO biological process
Description: connective tissue replacement
Exact source: GO:0097709

Members (17):
- F2R (coagulation factor II thrombin receptor)
- GATA4 (GATA binding protein 4)
- HIF1A (hypoxia inducible factor 1 subunit alpha)
- MIR15B (microRNA 15b)
- MIR16-1 (microRNA 16-1)
- MIR17 (microRNA 17)
- MIR195 (microRNA 195)
- MIR199A1 (microRNA 199a-1)
- MIR214 (microRNA 214)
- MIR34A (microRNA 34a)
- MIR34B (microRNA 34b)
- MIR34C (microRNA 34c)
- PPARG (peroxisome proliferator activated receptor gamma)
- ROCK1 (Rho associated coiled-coil containing protein kinase 1)
- ROCK2 (Rho associated coiled-coil containing protein kinase 2)
- RUNX1 (RUNX family transcription factor 1)
- TGFB1 (transforming growth factor beta 1)
